# branched-chain α-keto acid dehydrogenase complex

Organism: Mus musculus
Source: MouseCyc, ConsensusPathDB

Genes (4):
Bckdha Bckdhb Dbt Dld
